ZNF281 (zinc finger protein 281)
Homo sapiens, ChEA3 tissue library, liver

Content: genes co-expressed with the factor in samples of this tissue

Co-expressed genes (299):
DENND1B, NR5A2, EEA1, LRP6, ARID4A, OXR1, NR3C1, SOCS6, SCAF11, PURA, CDC73, RB1CC1, MTND1P32, RDX, MIA2, PIBF1, RALGPS2, ANKRD26, FERMT2, ZBED6, ATRN, CERT1, TRIP11, ATXN7, RP1-121G13.3,
RAB3GAP2, USP16, UBE3A, RBM7, SMAD5, GTF2A1, STYX, CPEB4, CREBRF, SCYL3, NEMF, PCDHGA8, PBRM1, RNF152, TOPORS, ZNF148, PALM2AKAP2, MAP3K2, S1PR1, REST, FNDC3A, ZNF800, PRP4K, ZHX1, PIK3CA,
ICE2, HOOK1, NHLRC2, CUL5, XIAP, PROX1, ODR4, ZNF366, CEP57, SLC19A2, OR1L4, AC019181.3, EDNRB, FBXO28, LONRF3, SEC62, RSF1, LCMT2, RNF180, HGF, ATP13A3, ZBTB41, EXOC8, A1CF, DOCK7,
SLCO1A2, CWF19L2, PCDHGC4, RP11-959F10.6, VCPIP1, WASL, RAB39A, ZBTB10, BRD10, CFAP97, YAF2, RETREG1, GAREM1, ATF6, C9orf72, PPIG, FOXO1, SRFBP1, CFL2, PHF3, TRIB1, LARP4, CAMK4, LURAP1L, MTND4P32,
VN1R78P, RBM17P4, PJA2, KCNA5, ESCO1, LATS1, CPEB3, EDEM3, LRRC40, WAPL, NFIA, SEC63, KLHL20, EPM2AIP1, RORA, G6PC1, CDC37L1, CSPP1, CNTLN, PPP2R5A, AC068491.3, FCHO2, FEM1C, FAM120B, STRN3,
PDZD8, CTD-2302E22.5, PHIP, ZNF24, TMTC3, CFHR2, ITSN2, SMC5, KLHL24, PPARGC1A, LMBRD2, LYSMD3, PBX3, RAB21, RNF168, F5, PTP4A1, TSHZ2, CFHR1, KLF12, TTC39C, USF3, TUT7, RP11-400G3.3, RP11-572M11.2,
ARID4B, OR1E2, ZYG11B, CRYZP2, IARS2P1, CPNE3, QKI, CCDC50, LRRK2, ANKRD12, MIX23P3, TP53INP1, HSP90AB4P, RBM25, TRAPPC8, COL6A6, MIA3, CFHR4, ZNF654, TAF9BP1, NCOA2, OR8R1P, ZNF644, SLC30A1, GCLM,
SKIL, TERF1, UTP14C, RP11-278L15.6, CALD1, ARL5B, GPALPP1, MSR1, FBXL3, TMEM170B, IQGAP2, EMBP1, ELL2, USP38, PLEKHA3, ARHGAP42, ARFGEF1, NFIB, IBTK, RND3, CHD1, SYDE2, MAN1A2, FOXN2, FAM76B,
GOLIM4, ITCH, STK3, GIMAP8, HCFC2, MICU3, CTC-498M16.3, UTP23, HYCC2, ZBTB20, SAMM50P1, DAAM1, ALAS1, ZNF292, C11orf65, SCAPER, MTRNR2L12, BLTP3B, NUCKS1, PDE7B, ZFP36L1, TGDS, PANK1, ATRX, JMY,
LRRC2, RNF13, KBTBD7, KRR1, TRAV9-2, ZNF770, CALCRL, F13B, USP8, MAPK8, ABCA6, GPAT3, YPEL2, WFDC10A, TNKS2, SUCNR1, C5orf24, PLD1, KCTD3, POLR3DP1, TMEM106B, DBT, DIAPH2, WWP1, CH507-254M2.4,
SMAD4, VNN3P, TOR1AIP2, LYRM7, NAA30, AC004022.8, CLINT1, UBE4A, AC007618.3, RP13-36G14.3, LARP1B, VPS36, FRMD4B, SLC38A2, RAPGEF6, FHIP2A, ZSWIM6, FNIP2, SLC16A7, DPYD, HDIP1, RP11-38O23.4, CLOCK, AL353662.1, C2orf80,
CLDN1, ZNF33A, BOD1L1, TRBV11-3, ATAD3C, FMO5, MON2, LRRN3, ONECUT2, PSD3, PCNX1, SLC10A5, BORCS7-ASMT, AKAP6, ATF7IP, SORBS2, LPIN2, KLHL9, SLC35A3, AKAP11, METTL14, ELK4, PTAR1, KLHL28
